GO term: nucleoside phosphate biosynthetic process
Species: Dictyostelium discoideum
Database: Gene Ontology annotations
Description: The chemical reactions and pathways resulting in the formation of a nucleoside phosphate.
Identifier: GO:1901293
Synonyms: nucleoside phosphate anabolism; nucleoside phosphate biosynthesis; nucleoside phosphate formation; nucleoside phosphate synthesis
Parent terms: is a nucleoside phosphate metabolic process; is a nucleobase-containing compound biosynthetic process; is a organophosphate biosynthetic process
Child terms with annotated genes: nucleoside monophosphate biosynthetic process (29); nucleoside diphosphate biosynthetic process (4); purine nucleoside triphosphate biosynthetic process (14); pyrimidine nucleoside triphosphate biosynthetic process (12); nucleotide biosynthetic process (67); ribonucleoside triphosphate biosynthetic process (19); nucleotide-sugar biosynthetic process (15); coenzyme A biosynthetic process (6); acyl-CoA biosynthetic process (10)
Aspect: biological process
Evidence codes: IEA electronic annotation

Genes annotated directly (1):
- gna1 (glucosamine 6-phosphate N-acetyltransferase): involved in, IEA

Further genes annotated to more specific terms (98):
acaA, accA, acgA, acly, acrA, acsA, adk, adkA, amdA, aprt, aslA-1, atp1, atp5b, atp5C1, atp5D, atp5e, atp5O, atp6, atp9, ctps, dak, DDB_G0268194, DDB_G0268360, DDB_G0269678, DDB_G0270184,
DDB_G0272224, DDB_G0281789, DDB_G0282611, DDB_G0282955, DDB_G0283015, DDB_G0285525, DDB_G0286085, DDB_G0286603, DDB_G0287985, DDB_G0288465, DDB_G0288757, DDB_G0288981, DDB_G0289551, DDB_G0290089, DDB_G0290401, DDB_G0292442, DDB_G0293580, dgk, dtymk, dut, fpgt, gcA, gcdh, gmd, gmkA,
gnpda1, guaA, guaB, haao, hprT, kmo, kynu, mpgA, mpgB, mpi, nadsyn1, naprt, ndkC-1, ndkC-2, ndkM, pdhA, pdhB, pdhC, pdhX, pmmA, pmmB, ppcdc, prsA, prsB, prsC,
purA, purB, purC/E, purD, purF, purH, purL, purN, pyr1-3, pyr4, pyr56, pyrK, qprt, sgcA, snfA, thyA, thyB, uap1, udkA, udkB, udkC, udkD, uprt
